Organism: Homo sapiens
Source: Harmonizome dataset DisGeNET Gene-Phenotype Associations
Set type: phenotype
Association: gene-phenotype associations curated from genetic association studies
Measurement: genetic association by data aggregation from genome-wide association and other genetic association studies

Genes (42):
- MCEE (methylmalonyl-CoA epimerase)
- MTR (5-methyltetrahydrofolate-homocysteine methyltransferase)
- SOD2 (superoxide dismutase 2)
- ABCD4 (ATP binding cassette subfamily D member 4)
- MTHFR (methylenetetrahydrofolate reductase)
- THAP11 (THAP domain containing 11)
- ACSF3 (acyl-CoA synthetase family member 3)
- SUCLA2 (succinate-CoA ligase ADP-forming subunit beta)
- MMUT (methylmalonyl-CoA mutase)
- MCCD1 (mitochondrial coiled-coil domain 1)
- CAVIN1 (caveolae associated protein 1)
- CYCS (cytochrome c, somatic)
- CRABP2 (cellular retinoic acid binding protein 2)
- SEPTIN2 (septin 2)
- LMBRD1 (LMBR1 domain containing 1)
- SEPTIN11 (septin 11)
- MMACHC (metabolism of cobalamin associated C)
- MMD (monocyte to macrophage differentiation associated)
- PAH (phenylalanine hydroxylase)
- CD320 (CD320 molecule)
- KCTD10 (potassium channel tetramerization domain containing 10)
- PRDX1 (peroxiredoxin 1)
- PIK3CA (phosphatidylinositol-4,5-bisphosphate 3-kinase catalytic subunit alpha)
- ALDH6A1 (aldehyde dehydrogenase 6 family member A1)
- GPD2 (glycerol-3-phosphate dehydrogenase 2)
- MMADHC (metabolism of cobalamin associated D)
- HCFC1 (host cell factor C1)
- TBX1 (T-box transcription factor 1)
- SUCLG1 (succinate-CoA ligase GDP/ADP-forming subunit alpha)
- FGF21 (fibroblast growth factor 21)
- SLC22A5 (solute carrier family 22 member 5)
- MMAB (metabolism of cobalamin associated B)
- CDKL5 (cyclin dependent kinase like 5)
- SUCLG2 (succinate-CoA ligase GDP-forming subunit beta)
- MVK (mevalonate kinase)
- CENPT (centromere protein T)
- GNAO1 (G protein subunit alpha o1)
- TSC2 (TSC complex subunit 2)
- NAGS (N-acetylglutamate synthase)
- CCN6 (cellular communication network factor 6)
- MMAA (metabolism of cobalamin associated A)
- SPR (sepiapterin reductase)

Gene set: Methylmalonic Acidemia
An organic acidemia that involves an accumulation of methylmalonic acid in the blood. (Human Disease Ontology, DOID_14749)
Link: https://www.disgenet.org/browser/0/1/0/C1848561
